SYT9 (Homo sapiens): relations recorded in curated interaction databases

SYT9 interacts with CSNK1A1 (BioGRID/HPRD) [PMID 12062430]; DNAJC5 (BioGRID) [PMID 29997244]; FBXL13 (BioGRID) [PMID 29348145]; HSPA5 (BioGRID) [PMID 36042349]; LRP6 (BioGRID) [PMID 33961781]; MADD (BioGRID) [PMID 33961781]; NRXN1 (HPRD) [PMID 8901523]; SNAP25 (HPRD) [PMID 12062043]; SYNCRIP (BioGRID/HPRD) [PMID 10734137]; TMBIM6 (IntAct/BioGRID) [PMID 32296183]; TMEM50A (IntAct/BioGRID) [PMID 32296183]; TRPV1 (BioGRID/HPRD) [PMID 15066994]; TUBB (BioGRID/HPRD) [PMID 12966166]; UPK1B (IntAct/BioGRID) [PMID 32296183]; UTP25 (BioGRID) [PMID 33961781].